Organism: Homo sapiens
Source: GenCC gene-disease validity submissions

Genes (1):
- ATP11A (ATPase phospholipid transporting 11A): limited (autosomal dominant, Ambry Genetics); strong (autosomal dominant, PanelApp Australia) PMID:34403372 PMID:35278131

Disease: leukodystrophy, hypomyelinating, 24
Identifier: MONDO:0859242
